Organism: Homo sapiens
Source: Enrichr library lncHUB lncRNA Co-Expression
Set type: genes whose expression correlates most with the named gene across public RNA-seq samples
Resource: https://amp.pharm.mssm.edu/lnchub/

Genes (100):
- ADAP2 (ArfGAP with dual PH domains 2)
- ADCY2 (adenylate cyclase 2)
- ADORA3 (adenosine A3 receptor)
- AHCYL1 (adenosylhomocysteinase like 1)
- AIF1 (allograft inflammatory factor 1)
- ATP1A2 (ATPase Na+/K+ transporting subunit alpha 2)
- ATP1B2 (ATPase Na+/K+ transporting subunit beta 2)
- BAALC (BAALC binder of MAP3K1 and KLF4)
- BEND6 (BEN domain containing 6)
- C1QA (complement C1q A chain)
- C1QB (complement C1q B chain)
- C1QC (complement C1q C chain)
- C3AR1 (complement C3a receptor 1)
- CCDC163 (CCDC163 homolog)
- CERS1 (ceramide synthase 1)
- CLIP2 (CAP-Gly domain containing linker protein 2)
- CNN3 (calponin 3)
- CSF1R (colony stimulating factor 1 receptor)
- CTNND2 (catenin delta 2)
- DBX2 (developing brain homeobox 2)
- DCLK2 (doublecortin like kinase 2)
- DENND2A (DENN domain containing 2A)
- DLEU7 (deleted in lymphocytic leukemia 7)
- DNAAF19 (dynein axonemal assembly factor 19)
- DPYSL2 (dihydropyrimidinase like 2)
- DTNA (dystrobrevin alpha)
- EPCIP (exosomal polycystin 1 interacting protein)
- FAM107A (family with sequence similarity 107 member A)
- FAM187A (family with sequence similarity 187 member A)
- FAM229B (family with sequence similarity 229 member B)
- FCGR1A (Fc gamma receptor Ia)
- FCGR1BP (Fc gamma receptor Ib, pseudogene)
- FEZ1 (fasciculation and elongation protein zeta 1)
- FEZ2 (fasciculation and elongation protein zeta 2)
- FGF1 (fibroblast growth factor 1)
- FMN2 (formin 2)
- FOLR2 (folate receptor beta)
- FPR1 (formyl peptide receptor 1)
- GAL3ST4 (galactose-3-O-sulfotransferase 4)
- GALNT15 (polypeptide N-acetylgalactosaminyltransferase 15)
- GAP43 (growth associated protein 43)
- GDF1 (growth differentiation factor 1)
- GFAP (glial fibrillary acidic protein)
- GNA12 (G protein subunit alpha 12)
- GPM6B (glycoprotein M6B)
- GPR34 (G protein-coupled receptor 34)
- GPR37L1 (G protein-coupled receptor 37 like 1)
- GPRC5B (G protein-coupled receptor class C group 5 member B)
- HEPACAM (hepatic and glial cell adhesion molecule)
- HEPN1 (hepatocellular carcinoma, down-regulated 1)
- IL17D (interleukin 17D)
- IQCJ-SCHIP1 (IQCJ-SCHIP1 readthrough)
- JAM2 (junctional adhesion molecule 2)
- LIX1 (limb and CNS expressed 1)
- LY86 (lymphocyte antigen 86)
- MAP4 (microtubule associated protein 4)
- MAPK4 (mitogen-activated protein kinase 4)
- METRN (meteorin, glial cell differentiation regulator)
- MLC1 (modulator of VRAC current 1)
- MS4A4A (membrane spanning 4-domains A4A)
- NDP (norrin cystine knot growth factor NDP)
- NIM1K (NIM1 serine/threonine protein kinase)
- OGFRL1 (opioid growth factor receptor like 1)
- P2RY12 (purinergic receptor P2Y12)
- PAX6 (paired box 6)
- PCDHGB3 (protocadherin gamma subfamily B, 3)
- PLEKHB1 (pleckstrin homology domain containing B1)
- PMP2 (peripheral myelin protein 2)
- PON2 (paraoxonase 2)
- POU3F2 (POU class 3 homeobox 2)
- POU3F4 (POU class 3 homeobox 4)
- PPP2R2B (protein phosphatase 2 regulatory subunit Bbeta)
- PSRC1 (proline and serine rich coiled-coil 1)
- QKI (QKI, KH domain containing RNA binding)
- RAB41 (RAB41, member RAS oncogene family)
- RFTN2 (raftlin family member 2)
- RFX4 (regulatory factor X4)
- RGMA (repulsive guidance molecule BMP co-receptor a)
- ROM1 (retinal outer segment membrane protein 1)
- SCHIP1 (schwannomin interacting protein 1)
- SCRG1 (stimulator of chondrogenesis 1)
- SEPTIN7 (septin 7)
- SFXN5 (sideroflexin 5)
- SIGLEC8 (sialic acid binding Ig like lectin 8)
- SLC1A3 (solute carrier family 1 member 3)
- SLC25A53 (solute carrier family 25 member 53)
- SLCO1C1 (solute carrier organic anion transporter family member 1C1)
- SMOX (spermine oxidase)
- SNN (stannin)
- SRI (sorcin)
- SYT11 (synaptotagmin 11)
- TEX26 (testis expressed 26)
- TMIGD3 (transmembrane and immunoglobulin domain containing 3)
- TPST1 (tyrosylprotein sulfotransferase 1)
- TREM2 (triggering receptor expressed on myeloid cells 2)
- TSC22D4 (TSC22 domain family member 4)
- TTYH1 (tweety family member 1)
- TUBA1A (tubulin alpha 1a)
- TUBB2B (tubulin beta 2B class IIb)
- VSIG4 (V-set and immunoglobulin domain containing 4)

Set: LINC02828
